HOMER2 (Homo sapiens): relations recorded in curated interaction databases

HOMER2 interacts with ABI3 (IntAct/BioGRID) [PMID 32296183]; AGAP2 (HPRD) [PMID 14528310]; APP (IntAct/BioGRID/HPRD) [PMID 18387811, 21832049]; CD6 (BioGRID) [PMID 33961781]; CSPP1 (BioGRID) [PMID 26186194]; DBN1 (IntAct/BioGRID/HPRD) [PMID 12676529, 28514442, 33961781]; FXR1 (IntAct/BioGRID) [PMID 21653829]; GRM1 (HPRD) [PMID 9808458]; HOMER1 (IntAct/BioGRID) [PMID 26186194, 28514442, 33961781, 35271311]; HOMER3 (IntAct/BioGRID) [PMID 28514442, 33961781]; HOXB2 (IntAct) [PMID 35016035]; IFT57 (IntAct/BioGRID) [PMID 26186194, 28514442, 33961781]; INSYN1 (BioGRID) [PMID 33961781]; ITPR1 (HPRD) [PMID 9808459]; KPNA2 (BioGRID) [PMID 21988832]; LZTS2 (IntAct/BioGRID) [PMID 25416956]; MYPN (BioGRID) [PMID 33961781]; PALLD (IntAct/BioGRID) [PMID 32296183, 33961781]; PALS1 (IntAct) [PMID 28514442]; PATJ (IntAct) [PMID 28514442]; PJA1 (BioGRID) [PMID 21461837]; RNF41 (IntAct/BioGRID) [PMID 25416956, 27803151, 28542518, 29560723]; RYR1 (BioGRID/HPRD) [PMID 12223488]; SMURF1 (BioGRID) [PMID 20804422]; SPOPL (BioGRID) [PMID 33961781].
HOMER2 interacts with SYCE1 (BioGRID) [PMID 33961781]; TPM3 (BioGRID) [PMID 33961781]; UBXN1 (BioGRID) [PMID 15944415]; VKORC1 (BioGRID) [PMID 21103663].